Organism: Saccharomyces cerevisiae
Source: YeastEnrichr library GO Molecular Function 2018
Set type: genes annotated to a Gene Ontology molecular function

Genes (35):
- IQG1 (Iqg1p)
- CAP2 (F-actin-capping protein subunit beta)
- LSB3 (Lsb3p)
- ABP140 (tRNA(Thr) (cytosine(32)-N(3))-methyltransferase)
- ARC15 (Arc15p)
- ARC35 (Arc35p)
- YIH1 (Yih1p)
- SLA2 (Sla2p)
- VPS16 (tethering complex subunit VPS16)
- SSK2 (mitogen-activated protein kinase kinase kinase SSK2)
- ARC40 (Arc40p)
- TEF1 (translation elongation factor EF-1 alpha)
- ARC18 (Arc18p)
- PFY1 (profilin)
- SCP1 (Scp1p)
- PLP2 (Plp2p)
- BUD6 (formin-mediated actin nucleation enhancer)
- TPM2 (tropomyosin TPM2)
- TEF2 (translation elongation factor EF-1 alpha)
- LAS17 (actin-binding protein LAS17)
- GCS1 (GTPase-activating protein GCS1)
- DLD2 (D-lactate dehydrogenase)
- ABP1 (Abp1p)
- LSB1 (Lsb1p)
- SAC6 (fimbrin)
- SRV2 (adenylate cyclase-binding protein)
- VRP1 (Vrp1p)
- COF1 (cofilin)
- MYO2 (myosin 2)
- AIP1 (Aip1p)
- TWF1 (twinfilin TWF1)
- CRN1 (coronin)
- YSC84 (Ysc84p)
- CAP1 (Cap1p)
- MYO4 (myosin 4)

Set: actin binding (GO:0003779)
